SAMD5 (Homo sapiens): relations recorded in curated interaction databases

SAMD5 interacts with WDR5 (BioGRID) [PMID 33022573].